# sterol metabolic process

Organism: Candida albicans SC5314
Source: Gene Ontology annotations
Aspect: biological process
Evidence codes: IBA biological aspect of ancestor; IMP mutant phenotype; ISS sequence or structural similarity

The chemical reactions and pathways involving sterols, steroids with one or more hydroxyl groups and a hydrocarbon side-chain in the molecule.

Genes annotated directly (1):
- UPC2 (Upc2p): acts upstream of or within, IMP PMID:15590814; ISS PMID:15590814

Genes annotated directly: involved in, IBA (4):
- CAALFM_C200740CA (uncharacterized protein)
- CAALFM_C207440CA (sterol esterase)
- TGL99 (Tgl99p)
- UGT51C1 (Ugt51c1p)

Further genes annotated to more specific terms (33):
ERG251, ERG27, ERG8, ADR1, CAALFM_CR09110CA, HMG1, ERG12, ERG1, ERG7, ERG5, ERG9, DAP1, SLP3, ARE2, SMF12, ERG25, HOS1, ERG10, SLP2, MVD, ERG11, ERG3, ERG4, MCR1, ERG2,
ERG13, ERG6, ERG20, ERG24, FLO8, NSG2, CYB5, ERG26

Identifier: GO:0016125
Synonyms: sterol metabolism
Parent terms: is a steroid metabolic process
Child terms with annotated genes: ergosterol metabolic process (31); sterol biosynthetic process (29); zymosterol metabolic process (1)
